# Metopic synostosis

Organism: Homo sapiens
Source: Human Phenotype Ontology gene annotations

Premature fusion of the metopic suture.

Genes with this phenotype in their diseases (28):
- ASXL3 (ASXL transcriptional regulator 3): Bainbridge-Ropers syndrome (OMIM:615485, 1/1)
- CDK8 (cyclin dependent kinase 8): intellectual developmental disorder with hypotonia and behavioral abnormalities (OMIM:618748, 1/12)
- DDB1 (damage specific DNA binding protein 1): White-Kernohan syndrome (OMIM:619426, 1/8)
- DIAPH1 (diaphanous related formin 1): Progressive microcephaly-seizures-cortical blindness-developmental delay syndrome (ORPHA:477814, occasional)
- ERF (ETS2 repressor factor): craniosynostosis 4 (OMIM:600775, 2/10)
- FBXO11 (F-box protein 11): intellectual developmental disorder with dysmorphic facies and behavioral abnormalities (OMIM:618089, 1/20)
- FGFR1 (fibroblast growth factor receptor 1): Trigonocephaly 1 (OMIM:190440, 1/1); Non-syndromic metopic craniosynostosis (ORPHA:3366, very frequent)
- FREM1 (FRAS1 related extracellular matrix 1): trigonocephaly 2 (OMIM:614485); Non-syndromic metopic craniosynostosis (ORPHA:3366, very frequent)
- GLI3 (GLI family zinc finger 3): Greig cephalopolysyndactyly syndrome (OMIM:175700, occasional)
- GON4L (gon-4 like): Li-Takada-Miyake syndrome (OMIM:621212, 1/1)
- GPC3 (glypican 3): Simpson-Golabi-Behmel syndrome type 1 (OMIM:312870, 1/1)
- HERC1 (HECT and RLD domain containing E3 ubiquitin protein ligase family member 1): Megalencephaly-severe kyphoscoliosis-overgrowth syndrome (ORPHA:457359, occasional)
- HNRNPK (heterogeneous nuclear ribonucleoprotein K): Neurodevelopmental disorder-craniofacial dysmorphism-cardiac defect-skeletal anomalies syndrome due to 9q21.3 microdeletion (ORPHA:352665, occasional); Neurodevelopmental disorder-craniofacial dysmorphism-cardiac defect-skeletal anomalies syndrome due to a point mutation (ORPHA:453504, occasional)
- IL11RA (interleukin 11 receptor subunit alpha): craniosynostosis and dental anomalies (OMIM:614188, 8/8)
- MSX2 (msh homeobox 2): craniosynostosis 2 (OMIM:604757, 1/8)
- NFIA (nuclear factor I A): brain malformations with or without urinary tract defects (OMIM:613735, 1/1)
- OTUD5 (OTU deubiquitinase 5): multiple congenital anomalies-neurodevelopmental syndrome, X-linked (OMIM:301056, 1/10)
- PCDHGC4 (protocadherin gamma subfamily C, 4): neurodevelopmental disorder with poor growth and skeletal anomalies (OMIM:619880, 3/19)
- PIGA (phosphatidylinositol glycan anchor biosynthesis class A): multiple congenital anomalies-hypotonia-seizures syndrome 2 (OMIM:300868, 1/2)
- PIGT (phosphatidylinositol glycan anchor biosynthesis class T): multiple congenital anomalies-hypotonia-seizures syndrome 3 (OMIM:615398, 1/2)
- POLR1A (RNA polymerase I subunit A): acrofacial dysostosis Cincinnati type (OMIM:616462, 3/18)
- PPFIBP1 (PPFIB scaffold protein 1): neurodevelopmental disorder with seizures, microcephaly, and brain abnormalities (OMIM:620024, 3/3)
- PTCH1 (patched 1): Monosomy 9q22.3 syndrome (ORPHA:77301, very frequent)
- SIX2 (SIX homeobox 2): SIX2-related frontonasal dysplasia (ORPHA:488437, frequent)
- SON (SON DNA and RNA binding protein): ZTTK syndrome (ORPHA:500150, occasional)
- TMEM216 (transmembrane protein 216): Joubert syndrome 2 (OMIM:608091, 1/13)
- UBAP2L (ubiquitin associated protein 2 like): neurodevelopmental disorder with impaired language, behavioral abnormalities, and dysmorphic facies (OMIM:620494, 2/2)
- WDR35 (WD repeat domain 35): cranioectodermal dysplasia 2 (OMIM:613610)

Identifier: HP:0011330
Synonyms: Metopic craniosynostosis; Metopic suture craniosynostosis
Parent terms: is a Abnormality of the metopic suture
